Organism: Danio rerio
Source: FishEnrichr library Phenotype GeneRIF Predicted zscore
Set type: genes predicted for the term from their co-expression with genes already linked to it

Genes (90):
- ptch2 (patched 2)
- znf503 (zinc finger protein 503)
- stac3 (SH3 and cysteine rich domain 3)
- gatm (glycine amidinotransferase (L-arginine:glycine amidinotransferase))
- fzd7a (frizzled class receptor 7a)
- col18a1a (collagen type XVIII alpha 1 chain a)
- hmcn2 (hemicentin 2)
- cdon (cell adhesion associated, oncogene regulated)
- cdkn1ca (cyclin dependent kinase inhibitor 1Ca)
- mylpfa (myosin light chain, phosphorylatable, fast skeletal muscle a)
- hoxd4a (homeobox D4a)
- rpl5a (ribosomal protein L5a)
- meis3 (myeloid ecotropic viral integration site 3)
- mybpc2b (myosin binding protein Cb)
- egfl6 (EGF like domain multiple 6)
- ewsr1a (EWS RNA binding protein 1a)
- her12 (hairy-related 12)
- cxcl12b (C-X-C motif chemokine ligand 12b)
- arxa (aristaless related homeobox a)
- igf2bp1 (insulin like growth factor 2 mRNA binding protein 1)
- ngs (notochord granular surface)
- dbx1b (developing brain homeobox 1b)
- smo (smoothened, frizzled class receptor)
- plod1a (procollagen-lysine, 2-oxoglutarate 5-dioxygenase 1a)
- tnnt2c (troponin T2c, cardiac)
- her2 (hairy-related 2)
- fras1 (Fraser extracellular matrix complex subunit 1)
- rps19 (ribosomal protein S19)
- chrnd (cholinergic receptor nicotinic delta subunit)
- gli1 (GLI family zinc finger 1)
- gja2 (gap junction protein, alpha 2)
- hoxb1a (homeobox B1a)
- col4a5 (collagen type IV alpha 5 chain)
- serpinh1b (serpin peptidase inhibitor, clade H (heat shock protein 47), member 1b)
- paics (phosphoribosylaminoimidazole carboxylase, phosphoribosylaminoimidazole succinocarboxamide synthetase)
- smyd1a (SET and MYND domain containing 1a)
- lfng (LFNG O-fucosylpeptide 3-beta-N-acetylglucosaminyltransferase)
- meis1b (Meis homeobox 1 b)
- hoxc9a (homeobox C9a)
- atp1a2a (ATPase Na+/K+ transporting subunit alpha 2a)
- mdka (midkine a)
- cct2 (chaperonin containing TCP1, subunit 2 (beta))
- nkx6-1 (NK6 homeobox 1)
- tmod4 (tropomodulin 4 (muscle))
- smyd1b (SET and MYND domain containing 1b)
- meox1 (mesenchyme homeobox 1)
- lamb1a (laminin subunit beta 1a)
- myhz2 (myosin, heavy polypeptide 2, fast muscle specific)
- pou3f2b (POU class 3 homeobox 2b)
- frem3 (Fras1 related extracellular matrix 3)
- actc2 (actin, alpha, cardiac muscle 2)
- mef2ca (myocyte enhancer factor 2ca)
- rapsn (receptor-associated protein of the synapse, 43kD)
- smyhc1 (slow myosin heavy chain 1)
- dla (deltaA)
- cav3 (caveolin 3)
- pitx3 (paired-like homeodomain 3)
- dtnba (dystrobrevin, beta a)
- fgfr2 (fibroblast growth factor receptor 2)
- cdh2 (cadherin 2, type 1, N-cadherin (neuronal))
- gli2b (GLI family zinc finger 2b)
- isl2a (ISL LIM homeobox 2a)
- ascl1b (achaete-scute family bHLH transcription factor 1b)
- nr2f1a (nuclear receptor subfamily 2, group F, member 1a)
- actn3a (actinin alpha 3a)
- gamt (guanidinoacetate N-methyltransferase)
- frem1b (Fras1 related extracellular matrix 1b)
- fabp1b.1 (fatty acid binding protein 1b, tandem duplicate 1)
- gli2a (GLI family zinc finger 2a)
- boc (BOC cell adhesion associated, oncogene regulated)
- hoxb4a (homeobox B4a)
- ascl1a (achaete-scute family bHLH transcription factor 1a)
- smad1 (SMAD family member 1)
- fbn3 (fibrillin 3)
- fgf4 (fibroblast growth factor 4)
- yap1 (Yes1 associated transcriptional regulator)
- greb1 (growth regulating estrogen receptor binding 1)
- prdm12b (PR domain containing 12b)
- lrp5 (low density lipoprotein receptor-related protein 5)
- unc45b (unc-45 myosin chaperone B)
- nr2e1 (nuclear receptor subfamily 2, group E, member 1)
- notch3 (notch receptor 3)
- col4a6 (collagen, type IV, alpha 6)
- tnnt3a (troponin T type 3a (skeletal, fast))
- her8a (hairy-related 8a)
- dld (deltaD)
- sec31a (SEC31 homolog A, COPII coat complex component)
- rpl22 (ribosomal protein L22)
- olig4 (oligodendrocyte transcription factor 4)
- cyp2aa9 (cytochrome P450, family 2, subfamily AA, polypeptide 9)

Gene list: somite 16
